Organism: Mus musculus
Source: miEAA, miRTarBase mature

microRNAs (8):
mmu-miR-1187, mmu-miR-466a-5p, mmu-miR-466d-5p, mmu-miR-466e-5p, mmu-miR-466i-5p, mmu-miR-466k, mmu-miR-466l-5p, mmu-miR-466p-5p

microRNA set: Asah2
